Organism: Caenorhabditis elegans
Source: WormBase anatomy annotations

Genes expressed here (25):
- catp-6 (Cation-transporting ATPase 13A3;Cation-transporting P-type ATPase N-terminal domain-containing protein;putative cation-transporting ATPase catp-6): WBPaper00053837
- catp-7 (Cation-transporting ATPase): WBPaper00053837
- ced-4 (Cell death protein 4): WBPaper00003308; WBPaper00040236
- comp-1 (Protein kinase domain-containing protein): WBPaper00046562
- csr-1 (Piwi domain-containing protein): WBPaper00044616
- fem-3 (Sex-determination protein fem-3): WBPaper00026926
- fer-1 (C2 domain-containing protein;Sperm vesicle fusion protein fer-1): WBPaper00027653
- gipc-1 (PDZ domain-containing protein): WBPaper00056589
- gipc-2 (PDZ domain-containing protein): WBPaper00056589
- his-58 (putative histone H2B 4): WBPaper00059171
- hsp-12.6 (SHSP domain-containing protein): WBPaper00004387
- hsp-16.2 (Heat shock protein hsp-16.2;SHSP domain-containing protein): WBPaper00004387
- htas-1 (Histone H2A): WBPaper00059171
- inx-11 (Innexin;Innexin-11): WBPaper00034741
- inx-12 (Innexin-12): WBPaper00034741
- msp-3 (Major sperm protein 3): WBPaper00049640
- rmd-3 (Regulator of microtubule dynamics protein 1): WBPaper00068335
- rmd-6 (Regulator of microtubule dynamics protein 1): WBPaper00068335
- snf-10 (Transporter): WBPaper00045386
- spe-10 (Palmitoyltransferase spe-10): WBPaper00026789
- spe-12 (uncharacterized protein): WBPaper00003531
- spe-36 (EGF-like calcium-binding domain-containing protein): WBPaper00065756
- spe-38 (uncharacterized protein): WBPaper00025228
- spe-41 (Transient receptor ion channel domain-containing protein): WBPaper00040899
- spe-9 (Sperm transmembrane protein 9): WBPaper00024323; WBPaper00024329

Structure: spermatid
An immature sperm cell which undergoes morphogenesis to form mature, amoeboid sperm.
Identifier: WBbt:0006800
Parent terms: is a germ cell
